# response to hypoxia

Organism: Mus musculus
Source: Gene Ontology annotations
Aspect: biological process
Evidence codes: IBA biological aspect of ancestor; IDA direct assay; IEA electronic annotation; IGI genetic interaction; IMP mutant phenotype; ISO sequence orthology; ISS sequence or structural similarity; TAS traceable author statement

Any process that results in a change in state or activity of a cell or an organism (in terms of movement, secretion, enzyme production, gene expression, etc.) as a result of a stimulus indicating lowered oxygen tension. Hypoxia, defined as a decline in O2 levels below normoxic levels of 20.8 - 20.95%, results in metabolic adaptation at both the cellular and organismal level.

Genes annotated directly (64):
- Abcc9 (ATP-binding cassette, sub-family C member 9): acts upstream of or within, IDA PMID:20123112; IMP PMID:20935152
- Abcg2 (ATP binding cassette subfamily G member 2 (Junior blood group)): acts upstream of or within, IMP (occurs in corneal epithelial cell) PMID:20538997; IMP (occurs in heart right ventricle) PMID:28270772
- Ager (advanced glycosylation end product-specific receptor): acts upstream of or within, IMP (occurs in aortic endothelial cell) PMID:18323529
- Arnt (aryl hydrocarbon receptor nuclear translocator): acts upstream of or within, IDA PMID:8702901 | involved in, IEA; ISO
- Arnt2 (aryl hydrocarbon receptor nuclear translocator 2): involved in, TAS PMID:12502753; IEA; ISO
- Bmp2 (bone morphogenetic protein 2): acts upstream of or within, IMP PMID:20042692
- Bnip3 (BCL2/adenovirus E1B interacting protein 3): involved in, ISS; ISO; IEA
- Casp1 (caspase 1): acts upstream of or within, IMP PMID:14663141 | involved in, ISO
- Cav1 (caveolin 1, caveolae protein): acts upstream of or within, IMP (occurs in leg blood vessel) PMID:16601228
- Cd24a (CD24a antigen): involved in, ISS; IEA; ISS PMID:15174142
- Chrnb2 (cholinergic receptor nicotinic beta 2 subunit): acts upstream of or within, IMP PMID:15450117 | involved in, ISO
- Cited2 (Cbp/p300-interacting transactivator, with Glu/Asp-rich carboxy-terminal domain, 2): involved in, ISS; IEA; ISO; ISS PMID:9887100
- Comt (catechol-O-methyltransferase): acts upstream of or within, IMP PMID:20075204
- Coxfa4l2 (cytochrome c oxidase associated subunit FA4L2): involved in, IDA PMID:22100406; IDA PMID:34724256; IEA; ISO
- Cryaa (crystallin, alpha A): acts upstream of or within, IMP PMID:18191123
- Cryab (crystallin, alpha B): acts upstream of or within, IMP PMID:18191123
- Ddit4 (DNA-damage-inducible transcript 4): acts upstream of or within, IMP PMID:18198340 | involved in, IBA; ISO; IEA
- Edn1 (endothelin 1): acts upstream of or within, IMP PMID:8764295 | involved in, IEA
- Ednra (endothelin receptor type A): acts upstream of or within, IMP PMID:9449664
- Egr1 (early growth response 1): involved in, IMP PMID:11100120
- Ep300 (E1A binding protein p300): involved in, ISS; IEA; ISO; ISS PMID:15261140
- Epas1 (endothelial PAS domain protein 1): acts upstream of or within, IMP (occurs in metanephros) PMID:15626745; IMP PMID:25414188; ISO PMID:11782478 | involved in, ISO; IEA
- Epo (erythropoietin): acts upstream of or within, IDA PMID:15016652 | involved in, IEA
- Flt1 (FMS-like tyrosine kinase 1): acts upstream of or within, IMP PMID:18772315 | involved in, ISO; IEA
- Fosl2 (fos-like antigen 2): acts upstream of or within, IMP PMID:18548006 | involved in, ISO
- Fundc1 (FUN14 domain containing 1): acts upstream of or within, ISO PMID:22267086 | involved in, ISS; IEA; ISO
- Fzd4 (frizzled class receptor 4): acts upstream of or within, IMP PMID:25414188
- Hif1a (hypoxia inducible factor 1, alpha subunit): acts upstream of or within, IMP PMID:10074486; IMP (occurs in carotid body) PMID:11792862; IDA PMID:11801735; IGI with Il3 PMID:17437992; 4 more | involved in, IMP (occurs in epithelial cell of proximal tubule) PMID:25587068; ISS; ISO; IEA
- Hif3a (hypoxia inducible factor 3, alpha subunit): acts upstream of or within, IDA PMID:9840812 | involved in, IEA
- Higd1c (HIG1 domain family, member 1C): acts upstream of or within, IMP (occurs in chemoreceptor cell) PMID:36255054; IMP (occurs in carotid body) PMID:36255054; IMP (occurs in mitochondrion) PMID:36255054
- Il3 (interleukin 3): acts upstream of or within, IGI with Hif1a PMID:17437992
- Itpr1 (inositol 1,4,5-trisphosphate receptor 1): involved in, IDA PMID:19120137; IEA; ISO
- Kcnj11 (potassium inwardly rectifying channel, subfamily J, member 11): acts upstream of or within, IMP PMID:17445233
- Kcnj8 (potassium inwardly-rectifying channel, subfamily J, member 8): acts upstream of or within, IMP PMID:28893911; IMP PMID:29666184
- Kcnma1 (potassium large conductance calcium-activated channel, subfamily M, alpha member 1): acts upstream of or within, IDA PMID:16306267 | involved in, ISO; IEA
- Lif (leukemia inhibitory factor): acts upstream of or within, IMP PMID:18548006
- Loxl2 (lysyl oxidase-like 2): involved in, IDA PMID:21835952
- Mb (myoglobin): acts upstream of or within, IMP PMID:14656764
- Mecp2 (methyl CpG binding protein 2): acts upstream of or within, IMP PMID:17997046
- Mmp2 (matrix metallopeptidase 2): acts upstream of or within, IDA (occurs in smooth muscle cell; occurs in thoracic aorta) PMID:17382917 | involved in, IBA; ISO; IEA
- Ndp (Norrie disease (pseudoglioma) (human)): acts upstream of or within, IMP PMID:25414188
- Nf1 (neurofibromin 1): acts upstream of or within, IMP (occurs in retina blood vessel) PMID:16288202; IMP (occurs in cornea blood vessel) PMID:16288202
- Nfatc3 (nuclear factor of activated T cells, cytoplasmic, calcineurin dependent 3): acts upstream of or within, IDA (occurs in pancreatico-duodenal artery) PMID:17403661
- Nol3 (nucleolar protein 3 (apoptosis repressor with CARD domain)): acts upstream of or within, IMP (occurs in cardiac muscle cell) PMID:18782777
- Nos2 (nitric oxide synthase 2, inducible): acts upstream of or within, IDA PMID:12960352
- Nr4a2 (nuclear receptor subfamily 4, group A, member 2): acts upstream of or within, IMP PMID:14742729
- P2rx2 (purinergic receptor P2X, ligand-gated ion channel, 2): acts upstream of or within, IMP PMID:14672995
- P2rx3 (purinergic receptor P2X, ligand-gated ion channel, 3): acts upstream of or within, IMP PMID:14672995
- Plat (plasminogen activator, tissue): acts upstream of or within, IMP (occurs in smooth muscle cell; occurs in thoracic aorta) PMID:17382917
- Plau (plasminogen activator, urokinase): acts upstream of or within, IMP (occurs in smooth muscle cell; occurs in thoracic aorta) PMID:17382917
- Plekhn1 (pleckstrin homology domain containing N1): involved in, ISS; IBA; IEA; ISO
- Pml (promyelocytic leukemia): acts upstream of or within, IMP PMID:16915281 | involved in, ISS; IEA; ISO
- Prkcb (protein kinase C, beta): acts upstream of or within, IDA PMID:18323529
- Prl4a1 (prolactin family 4, subfamily a, member 1): acts upstream of or within, IMP (occurs in placenta) PMID:15545614
- Prl8a2 (prolactin family 8, subfamily a, member 2): acts upstream of or within, IMP PMID:17166917
- Prmt2 (protein arginine N-methyltransferase 2): involved in, IDA PMID:16690984
- Ryr2 (ryanodine receptor 2, cardiac): involved in, IDA PMID:19120137; IEA
- Scap (SREBF chaperone): acts upstream of or within, IMP (occurs in liver) PMID:17666524
- Slc2a8 (solute carrier family 2, (facilitated glucose transporter), member 8): acts upstream of or within, IDA PMID:11689004
- Sod3 (superoxide dismutase 3, extracellular): acts upstream of or within, IMP PMID:15016652
- Tacc3 (transforming, acidic coiled-coil containing protein 3): acts upstream of or within, IDA PMID:11025203
- Tsc2 (TSC complex subunit 2): acts upstream of or within, IMP PMID:18198340
- Vegfa (vascular endothelial growth factor A): involved in, ISS; IBA; ISO; IEA
- Wdr83 (WD repeat domain containing 83): acts upstream of or within, IMP PMID:25550320

Genes annotated directly: involved in, IEA (64):
- Mthfr (methylenetetrahydrofolate reductase)
- Postn (periostin, osteoblast specific factor)
- Slc2a1 (solute carrier family 2 (facilitated glucose transporter), member 1)
- Cyba (cytochrome b-245, alpha polypeptide)
- Alas1 (aminolevulinic acid synthase 1)
- Tfrc (transferrin receptor)
- Dio3 (deiodinase, iodothyronine type III)
- Cyp1a1 (cytochrome P450, family 1, subfamily a, polypeptide 1)
- Angptl4 (angiopoietin-like 4)
- Lep (leptin)
- Cflar (CASP8 and FADD-like apoptosis regulator)
- Penk (preproenkephalin)
- mt-Nd4 (NADH dehydrogenase 4, mitochondrial)
- Cpt1a (carnitine palmitoyltransferase 1a, liver)
- Plod1 (procollagen-lysine, 2-oxoglutarate 5-dioxygenase 1)
- Casp3 (caspase 3)
- Mmp14 (matrix metallopeptidase 14 (membrane-inserted))
- Hspd1 (heat shock protein 1 (chaperonin))
- Itga2 (integrin alpha 2)
- Nos1 (nitric oxide synthase 1, neuronal)
- Tgfb1 (transforming growth factor, beta 1)
- Angpt2 (angiopoietin 2)
- Hsd11b2 (hydroxysteroid 11-beta dehydrogenase 2)
- Slc6a4 (solute carrier family 6 (neurotransmitter transporter, serotonin), member 4)
- Hk2 (hexokinase 2)
- Ascl2 (achaete-scute family bHLH transcription factor 2)
- Alad (aminolevulinate, delta-, dehydratase)
- Capn2 (calpain 2)
- Kdm6a (lysine (K)-specific demethylase 6A)
- Myb (Myb proto-oncogene, transcription factor)
- Uts2 (urotensin 2)
- mt-Co2 (cytochrome c oxidase II, mitochondrial)
- Adsl (adenylosuccinate lyase)
- Trh (thyrotropin releasing hormone)
- mt-Cytb (cytochrome b, mitochondrial)
- Kcna5 (potassium voltage-gated channel, shaker-related subfamily, member 5)
- Becn1 (beclin 1, autophagy related)
- Ca9 (carbonic anhydrase 9)
- Sod2 (superoxide dismutase 2, mitochondrial)
- Cst3 (cystatin C)
- Ccl2 (C-C motif chemokine ligand 2)
- Map3k7 (mitogen-activated protein kinase kinase kinase 7)
- Cldn3 (claudin 3)
- Lonp1 (lon peptidase 1, mitochondrial)
- Chrna7 (cholinergic receptor, nicotinic, alpha polypeptide 7)
- F7 (coagulation factor VII)
- Lta (lymphotoxin A)
- Agtrap (angiotensin II, type I receptor-associated protein)
- Pdlim1 (PDZ and LIM domain 1 (elfin))
- Reg1 (regenerating islet-derived 1)
- Apaf1 (apoptotic peptidase activating factor 1)
- Hsp90b1 (heat shock protein 90, beta (Grp94), member 1)
- Creb1 (cAMP responsive element binding protein 1)
- Rad21 (RAD21 cohesin complex component)
- mt-Co1 (cytochrome c oxidase I, mitochondrial)
- Casp9 (caspase 9)
- Cav3 (caveolin 3)
- mt-Nd1 (NADH dehydrogenase 1, mitochondrial)
- Nppc (natriuretic peptide type C)
- Trpv4 (transient receptor potential cation channel, subfamily V, member 4)
- Zfp354a (zinc finger protein 354A)
- Nppa (natriuretic peptide type A)
- Ercc2 (excision repair cross-complementing rodent repair deficiency, complementation group 2)
- Tfam (transcription factor A, mitochondrial)

Genes annotated directly: involved in, ISO; IEA (13):
- Abat (4-aminobutyrate aminotransferase)
- Ada (adenosine deaminase)
- Adora1 (adenosine A1 receptor)
- Atp1b1 (ATPase, Na+/K+ transporting, beta 1 polypeptide)
- Birc2 (baculoviral IAP repeat-containing 2)
- Camk2g (calcium/calmodulin-dependent protein kinase II gamma)
- Cat (catalase)
- Drd2 (dopamine receptor D2)
- Egln1 (egl-9 family hypoxia-inducible factor 1)
- Ppara (peroxisome proliferator activated receptor alpha)
- Th (tyrosine hydroxylase)
- Ucp3 (uncoupling protein 3 (mitochondrial, proton carrier))
- Vhl (von Hippel-Lindau tumor suppressor)

Genes annotated directly: involved in, ISO (28):
- Crhr1 (corticotropin releasing hormone receptor 1)
- Camk2d (calcium/calmodulin-dependent protein kinase II, delta)
- Ang2 (angiogenin, ribonuclease A family, member 2)
- Ang3 (angiogenin, ribonuclease A family, member 3)
- Cd38 (CD38 antigen)
- Ang5 (angiogenin, ribonuclease A family, member 5)
- Grin2b (glutamate receptor, ionotropic, NMDA2B (epsilon 2))
- Ptgis (prostaglandin I2 (prostacyclin) synthase)
- Hyou1 (hypoxia up-regulated 1)
- Pygm (muscle glycogen phosphorylase)
- Pin1rt1 (peptidyl-prolyl cis/trans isomerase, NIMA-interacting 1, retrogene 1)
- Acot2 (acyl-CoA thioesterase 2)
- Sox4 (SRY (sex determining region Y)-box 4)
- Eng (endoglin)
- Pld2 (phospholipase D2)
- Pak1 (p21 (RAC1) activated kinase 1)
- Ece1 (endothelin converting enzyme 1)
- Raf1 (Raf1 proto-oncogene, serine/threonine kinase)
- Aldh3a1 (aldehyde dehydrogenase family 3, subfamily A1)
- Atm (ataxia telangiectasia mutated)
- Lct (lactase)
- Ang6 (angiogenin, ribonuclease A family, member 6)
- Il18 (interleukin 18)
- Kdr (kinase insert domain protein receptor)
- Slc8a1 (solute carrier family 8 (sodium/calcium exchanger), member 1)
- Hmox1 (heme oxygenase 1)
- Ang4 (angiogenin, ribonuclease A family, member 4)
- Tek (TEK receptor tyrosine kinase)

Genes annotated directly: involved in, ISS; IEA; ISO (7):
Rest, Limd1, Alkbh5, Alas2, Mt3, Egln2, Tgfb2

Genes annotated directly: involved in, IBA (5):
- Ngb (neuroglobin)
- Pgf (placental growth factor)
- Vegfb (vascular endothelial growth factor B)
- Vegfc (vascular endothelial growth factor C)
- Vegfd (vascular endothelial growth factor D)

Genes annotated directly: involved in, IEA; ISO (16):
Adam17, Ajuba, Chrna4, Ciao3, Dpp4, Hmox2, Itpr2, Myocd, Ryr1, Smad3, Smad4, Srf, Tm9sf4, Ucp2, Usf1, Wtip

Genes annotated directly: involved in, ISS; ISO (4):
- Tgfb3 (transforming growth factor, beta 3)
- Pin1 (peptidyl-prolyl cis/trans isomerase, NIMA-interacting 1)
- Cbfa2t3 (CBFA2/RUNX1 translocation partner 3)
- Ang (angiogenin, ribonuclease, RNase A family, 5)

Shown not to apply (1):
- Prkcb : acts upstream of or within, IDA PMID:18323529

Further genes annotated to more specific terms (121):
Acaa2, Adam8, Ado, Adrb2, Ak4, Akt1, Angpt4, Aqp1, Aqp3, Atf2, Atf4, B3gat1, Bad, Bbc3, Bcl2, Bnip3l, Ca3, Casr, Cbl, Cbs, Ccna2, Ccnb1, Ccnd1, Clca1, Cpeb1,
Cpeb2, Cr1l, Cybb, Cysltr1, Ddr2, Dnm1l, Dnmt3a, E2f1, Egln3, Eif4ebp1, Endog, Ero1a, Fabp1, Fam162a, Fmn2, Fndc1, Fos, Gata6, Gnb1, Gngt1, Higd1a, Hilpda, Hp1bp3, Hsp90aa1, Inhba,
Ireb2, Jun, Jund, Kcnd2, Kcnk3, Lcn2, Lmna, Mdm2, Mdm4, Mgarp, Mir199a-2, Mir214, Mir668, Mlst8, Mstn, Mtor, Myc, Ndnf, Ndrg1, Nfe2l2, Nkx3-1, Nono, Nop53, Notch1, Npepps,
Oprd1, P4hb, Pck1, Pdk1, Pdk3, Pgk1, Pink1, Ppard, Pparg, Prkaa1, Prkce, Pten, Ptgs2, Ptpn1, Rgcc, Rora, Rptor, Rtn4, S100b, Scn2a, Sdhd, Sfrp1, Sirt1, Sirt2, Sirt4,
Slc1a2, Slc29a1, Slc2a4, Slc8a3, Slc9a1, Stc1, Stc2, Stub1, Suv39h1, Suv39h2, Tbl2, Tert, Tigar, Trem2, Trp53, Twist1, Ubqln1, Ucn3, Vasn, Vldlr, Zfp36l1

Identifier: GO:0001666
Synonyms: response to hypoxic stress; response to lowered oxygen tension
Parent terms: is a response to stress; is a response to decreased oxygen levels
Child terms with annotated genes: detection of hypoxia (2); cellular response to hypoxia (143); response to hypobaric hypoxia (2)
